Cardiac Hypertrophic Response(Homo sapiens)
Homo sapiens, Harmonizome dataset WikiPathways Pathways 2014

Link: http://www.wikipathways.org/instance/WP2795_r78544
Set type: pathway

Genes (56):
AKT1, AKT2, CALM1, CALM2, CALM3, CAMK2D, CDK7, CDK9, CHUK, EGF, FGF2, FGFR2, GSK3B, GUCA1A, HDAC4, HDAC5, HDAC7, HDAC9, IGF1, IKBKB, IKBKE, IKBKG, LOC100996792, MAP2K1, MAP2K2,
MAP2K3, MAP2K4, MAP2K5, MAP2K6, MAP2K7, MAP3K1, MAP3K7, MAP4K1, MAPK1, MAPK14, MAPK3, MAPK7, MAPK8, MEF2A, MTOR, NFATC2, NFKB1, NPPA, NRG1, PDPK1, PLA2G2A, PPP3CA, PRKCA, PRKD1, PRKG1,
RAC1, RAF1, TGFB1, TGFBR1, TNF, TNFRSF1A
